Transcription factor: ZNF830 (zinc finger protein 830)
Species: Homo sapiens
Database: ChEA3 tissue library, circulatory
Content: genes co-expressed with the factor in samples of this tissue

Co-expressed genes (300):
ACOD1, RP4-742C19.12, XCL1, C1DP1, IL2, PKD2L1, AIM2, TCHH, TRGV4, LYSET, HDC, MED31, TTLL10, GZMA, HSPE1P14, AC007906.1, CIRSR, PMFBP1, CDC26, RNF113A, SDR42E2, CALM1P2, MTND1P27, IL10, RP11-101E19.8,
RP11-96L14.7, CYP21A2, RP11-1217F2.1, SDAD1P1, GZMB, NAPSB, MTCO3P8, NDUFB10P1, NKG7, RP11-102M11.1, AC006042.8, CCL8, RP11-268I9.4, AC133965.1, GAP43, PNRC2P1, CD2, CYCSP30, RP11-142L4.2, HMGN2P9, RP3-370M22.8, EEF1DP2, RP11-158D2.1, RGS2, CNBD2,
LAG3, PNLIPP1, CTD-3092A11.1, DCSTAMP, AGGF1P9, CD48, KLF2P1, FCGR1BP, RPL21P24, PTPRCAP, ZNF683, NCF1B, CCL5, RPS19P1, CTD-2309H9.4, AL132640.1, RP11-402P6.6, CD58, DPM3, RP11-271C24.3, TSTD1, ATP5MC1P6, TEX14, ELOCP33, BIK,
ZUP1, LYSMD2, RP11-76H14.2, RPS19P3, AC010980.2, RP11-449H3.3, IFITM8P, COX17P1, FBP1, RPS15AP17, GS1-115M3.4, CTD-2057J6.2, CDKN2AIP, ATP5MGP7, ZDHHC11B, RPL21P122, NDUFS5P3, RPS29P12, RP5-875O13.6, KRT42P, RPS15AP18, RP11-446P9.1, RPL31P7, ASGR2, C1DP4,
KAT14, RP11-283C24.2, KLF3P1, CTD-3066C23.1, RP11-465B22.3, TERB1, RP11-366M4.17, TMEM60, RPL37P1, H3P36, RP13-444K19.1, RP11-457M11.6, CCL4L2, RP5-1099D15.1, TEKT3, GLRX2, RPS15AP1, CD8B, RP3-477M7.5, RP1-273G13.2, SKAP1, CTD-3105H18.5, ELOCP29, CD3D, RP4-814D15.2,
EMC4, RP11-435P24.2, AURKAP1, CYCSP1, FCGR1CP, KRT8P30, SNRPEP5, CTD-2006C1.13, TNIP3, CXCR6, AC009362.2, FASLG, RPL23AP38, AC092651.1, LDHBP1, TPSD1, RPL30P11, CST5, PILRA, CRLF2, ZAR1L, FAM178B, RPS26P43, SNRPFP1, ATP5MKP1,
RPS20P1, FRMD8P1, CTD-2647E9.1, SLC18A2, RPL12P47, RPL17P11, TUBD1, MRPS18C, GTF3C6, RP11-68I18.2, AC025750.5, HMGB1P19, HIGD1AP3, EFCAB14P1, RP11-561N12.2, EIF4E2P2, AC108059.2, RP11-156G14.6, RPL37P2, AC068044.1, NDUFB4P12, FAM133CP, PDCL3, SSX5, HIGD1AP12,
CTC-398G3.1, AC093142.2, RP11-570P14.1, RP13-198D9.4, AC004953.1, RPSAP73, NDUFA6, NDUFB9P1, RP4-799P18.5, RPS17P14, ATP5PDP2, GFI1, AC007325.1, RP11-190C22.1, RP11-388B24.4, ARL6IP1P2, OR4F13P, SULT6B1, TESK2, ADH7, RP11-739N20.3, SIGLEC9, GOLGA8F, RP11-14K2.1, CIMAP1B,
SUGT1P2, RP11-829H16.1, SPCS2P1, GARIN4, TRAJ4, C19orf38, RP11-790I12.6, CTC-470C15.1, TMPOP1, RP11-63A23.2, RP11-589N15.1, RP5-1174J21.1, LAIR2, MTCO2P33, HCG4P11, NRN1L, MRPL40P1, HIGD1AP14, C1GALT1P1, TMPRSS11A, FOXH1, RP5-882O7.1, TMPRSS11CP, AC004920.2, PTP4A1P5,
RP11-618I10.3, PBX4, FBXW10, CTD-2200P10.3, RP11-75L1.2, TGDS, EMX1, RPL6P27, RP11-164O23.5, GPR55, RP11-704M14.2, SMIM35, TMEM114, RP11-622A1.1, ZNF10, H2BC2P, NDUFA12, RPL31P12, RPL37P10, RP11-480N24.4, SMIM11P1, RP11-178C3.1, BAAT, RP11-834C11.12, SETP7,
RP11-791G16.5, SLC39A5, COXFA4L3, TMSB4XP2, RP11-158I9.1, CYCSP43, RP11-108K3.5, CYCSP44, TRAV5, RPL31P9, GPATCH11P1, RPL13AP, OR2T11, CLPS, GPR19, MRPS18CP4, AC008074.1, OR10AA1P, RP6-22P16.1, CPA3, AGGF1P6, ZNF157, DPPA5P1, WNT10A, RPL34P27,
RPL7P9, CEACAM4, ITIH4, MYBPC2, ZNF735, RPL34P18, SH3GL3, GPR132, RP11-331H13.1, IL18RAP, BNIP3P1, AC074338.4, FTLP17, RP11-389O22.4, CICP12, RPL23AP19, RP11-141C7.5, RP11-78H18.2, RP11-157G21.2, RP11-302F12.4, FOXE1, RP11-269C4.1, RP11-1094M14.7, FTH1P22, TRBJ2-1
